Organism: Mus musculus
Source: Enrichr library ENCODE Histone Modifications 2015
Set type: genes marked by a histone modification in a cell type, from ChIP-seq
Resource: http://genome.ucsc.edu/ENCODE/downloads.html

Genes (2605):
Erich1, Stx18, Gripap1, Tap1, Etv5, Lamc1, Xpo5, Prkn, Bloc1s6, Setd3, Rmi2, Kdm4b, Taf2, Ufm1, Neil2, Prelid1, 5330413P13Rik, Ikzf1, Zfyve19, Zfp457, Ppm1k, Fam193a, Mterf3, Spesp1, Zbtb24,
Cep250, Usp3, Ints7, Mei4, R3hdm1, Espl1, Ublcp1, Armc7, Ticam1, Stag1, Gpr19, Dgka, Nfatc3, Dnase1l1, Zfp991, Dctn4, Atosa, Setd5, Ap3s1, Aacs, Dync2i2, Fbxo47, BC029722, Zfp647, Ccdc181,
Akt1, Trim26, Cenpc1, Praf2, Ankrd40, Ttll1, Zfp688, Atg4a, Mrpl39, Gpn2, Bbs12, Nono, Wdr19, Lrguk, Zdhhc7, Ift46, Tmem140, Polrmt, Map3k14, Agk, Apoo, Shc3, Pex3, 3110040N11Rik, Mif4gd,
Pgap3, Arpin, Eogt, Farsb, Map2k5, Sec23b, Zfp239, Gm9895, Poc1a, H3c6, Mmd, Eml3, Fbxo38, Adprs, Trp53bp1, Gnl1, Itpr1, Sccpdh, Acsbg2, Tgfbrap1, Prkx, Ninj1, Tmem86b, Fuz, 4933436E23Rik,
Kmt2c, Ago1, U2surp, Pabpn1, Nmi, Zc3h6, Gm4890, Gosr1, Zfp426, Ndufb2, Ubxn6, BC026590, Krtap10-20, Sez6l, Lrrc41, Rfx1, Smug1, Drc2, Emg1, Mir760, Emc8, Ascc1, Agl, Hmbox1, Cnih2,
Pdhx, Vkorc1, Dusp3, Zfp458, Slf1, Ehmt2, Ube2r2, Zfp1006, Surf6, Crebl2, Deptor, Zc3h7a, Klk1b22, Nup93, Psmb7, Mrps10, Dld, Mterf2, Map1a, Ahsa2, Rbfa, Fbxl2, 3110001I22RIK, Gna15, Gatd1,
Eef1b2, Sf3b6, BC024978, Rnf170, H4c14, Dlg4, Ndufs8, Frmpd1, Ppme1, Pole4, Nup88, Shf, Hey2, Tuft1, Slc25a21, Lactb, Erlec1, Ercc3, Atg3, Lama3, Arl1, Rnf157, Actr3b, Sv2a, Cdkn2aip,
Gm15350, Kif9, Slc6a8, Srpk2, Zbtb26, Abhd17c, Pnpt1, Pira11, 4930425O10Rik, Cdkl5, Wbp2, Kat6a, Ufd1, Nat8f1, Vps37d, Clstn3, Polr1d, Exosc9, Plag1, Cltb, Mir200a, Ppp1r35, Ccnc, Arpc5l, Jade2,
Vars2, Tmtc2, Rnpc3, Ctsc, Ggnbp1, Herc4, Fam177a, Zc3h12a, Stambp, Fchsd2, Rrp36, Mvp, BC037032, Mrpl4, Ffar2, Mettl15, Zc3h18, Hcn3, Gnb1l, Fkbp1a, LOC100503496, Mrpl3, Carns1, Eif2ak2, Zfp758,
Tmem65, Rap1gds1, Cfap119, Klhdc9, Gm6644, 9330151L19Rik, Mfap1b, Prpf4, Mov10l1, Nfxl1, Osgin2, Tom1l2, Ccdc8, Nt5c, Ccar2, Mtfmt, Nap1l4, Ndufs1, Palm, Gm10406, Lztfl1, Hscb, Tmem144, Vmn2r29, Odad4,
Rab38, Opn3, Plod1, Mrpl15, Coxfa4, Gpalpp1, Tmem203, Cdkl2, Hs3st2, Dnajc16, Coq10b, Mcm8, Rtraf, Hectd2, Armc9, Rilpl1, BC002163, Marchf9, Hmgxb3, Lsm5, Pgpep1l, Uckl1os, Rnf20, Pira6, Atp1b3,
Ppcs, Bora, Supt7l, Tbc1d13, Kmt2a, Cab39l, Zgrf1, Chek1, Snora17, Olfml2a, Lman2l, 4930563M20Rik, Akr7a5, Bmp7, Shox2, Swi5, Vti1b, Zfp69, Casp3, Isca2, Rnasel, Rab24, Icam1, Fbxl12os, Copb2,
Tecpr2, Ca13, Tsc22d2, 0610009L18Rik, Mprip, Ccdc15, Zfp1005, Mir1905, Armh1, Trim68, AI837181, Mrpl27, Trafd1, Slc66a1, Gtf2h5, Hormad1, Rpl7l1, Mau2, Nova1, Ociad2, Eef1akmt1, Coq8b, Agmo, Bpifb4, Supt5,
Pold2, Eif2ak3, Dnaja3, Ltbp2, Litaf, Zfp933, Cept1, Actc1, Nme6, Cbx7, Dffb, Ttk, Pura, Ccdc77, Golm2, Rps6kb1, Creb1, Amz2, Msto1, Dipk1a, Nkapl, Snx22, C1ql4, H4c3, Gm20604,
Lsm3, Ndufb9, Zfp781a, Stam2, Gm19345, Cirsr, Zfp960, Stoml1, Plekhm2, Dmtf1, Cpa6, Slc12a9, Glt8d1, 1810030O07Rik, Homer1, Wwc2, Arfgef1, Fanca, Gjb3, Entpd7, Brat1, Nsmce2, Klk1b21, Cip2a, Gphn,
Trappc8, Zfp52, Mir320, Apol9b, Prkaca, Golga2, Ip6k2, Simc1, Mir291a, Vps33a, Nol10, Dnajc3, Anapc11, Lmbr1l, Syce1, Nipa1, Rmi1, Foxj1, Cfdp1, Mettl25b, Zfp428, Dtx3, Thsd1, Dleu2, Crygd,
Gm16675, Asb7, H2ac12, Cdc26, Htra1, Rpp40, Cnst, Ptma, Uxs1, Inpp5k, Kctd7, Cacnb4, Zfp932, Homer3, Zc3h3, Cyp51, Ldlrad1, 4930528A17Rik, Cenpp, Dnajc12, Lpar2, Smoc2, Slco5a1, Septin7, Tsc2,
Tmem209, Prr19, Abcc10, Asb1, Ap5b1, 1810034E14Rik, Akap11, Npc1, Bad, Mcur1, Zfp963, Cdk5rap2, Arid3a, Rnft1, Slc25a28, Ptcd2, Efhc1, Ptpn23, Dnajc17, Ccdc39, Sap30l, 8430429K09Rik, Mcm3ap, Dxz4, Lyst,
Urah, Kifap3, Xrn1, Reep2, Cryl1, Trip13, Rad9b, Ogfod3, Flt1, Smim12, Mtcp1, Fbxl18, Serac1, Ezh2, Clns1a, Letmd1, Rwdd1, Nr0b2, Pcnp, Smim30, Plaa, Zfp619, Dnaaf5, Ap1s3, Eif1ad,
Hnrnpll, Med21, LOC100861615, Rcbtb1, Stx4a, Klhdc1, Pih1d2, Npc2, Mims1, Lpcat4, Gopc, Mettl17, Scgb1b27, Rnh1, Zfp182, Cad, Zfp324, Vma12, Nln, C1galt1c1, Klk1b7-ps, Pf4, Sirt4, Zfp119a, Tmem184a,
Zfyve1, Snord104, Vamp3, Myzap, Or52b1, Cdca5, Eif2b4, 4930555B11Rik, Faap20, Yipf3, Ift81, Hdlbp, Map7d1, Emc9, Ift56, Selenof, Zfp873, Atf3, Ormdl1, Zfp317, Rbm43, Cycs, Glod4, Orc1, Ift38,
Rasl11b, Paf1, Psme3ip1, Scyl2, Gnb4, Mmp11, Chd1l, Oas1b, Poll, Leprotl1, Rprd2, Rnf227, Mir682, Asl, Rab3a, Nmur1, Nacc1, Smurf1, Gtf3c3, Tnfsf10, Ppp1r12a, Galp, Rbis, Paics, Ipo9,
Rap2b, Tmem147, Lmbrd1, 4921525O09Rik, Ddx55, Mthfd2l, A730043L09Rik, Atp5mc2, Bzw2, 2410002F23Rik, Tmem128, Myo6, Cd2ap, Pgm3, Tgm1, Rabl2, Nsrp1, Ebpl, Mr1, Polr1c, Clptm1, Cdk10, Nars1, Pigw, Dph5,
Marchf3, Zfand2b, Erp29, 1810009A15Rik, Rab11fip5, Tcf25, Eme1, Agpat3, Intu, Pygb, Mapkapk5, Zfp831, Mtmr2, Tent5b, Mir101b, Shisa4, P3h1, Nfe2l1, Plppr5, Ybey, Apaf1, Ctdnep1, Macf1, Wdr11, Eddm13,
Unc80, H2-T13, Ttc27, Ccdc57, Gabarapl2, Got1, Cluh, Tdrd12, Ghdc, Zfp609, Myrip, Pgd, Prpsap1, Pacs1, Pigt, Zfpl1, Trp53inp1, Sco1, Snx29, Abhd3, Mrps31, Prok2, FUT10, Fam76a, Mrps6,
Surf2, BC005537, Ndufaf3, B330016D10Rik, Zc3hc1, Rnf34, Med26, Cecr2, Lrpprc, Pqbp1, Zcrb1, Lrrc49, Dag1, Tmed10, Acer2, Mycbp, Rrp8, Rasal3, Nufip1, Trip6, Atg5, Cc2d1b, Elp2, Polb, Slc35e1,
Meaf6, Pofut2, Atad3aos, Slc1a7, Echdc1, Trmt6, Snx17, Pigg, Tmem41b, Cep78, Slc39a6, Tfcp2l1, Rnmt, C1d, Mir9-3, Oser1, Exoc3, Cgnl1, AU041133, Tecpr1, Slc6a19os, Tpd52l2, Dnai4, Cd46, Urm1,
Camkmt, Pex5, Tmtc3, 4930453N24Rik, Gata1, Nmral1, Hgfac, Elmod3, Dus4l, BC005624, Nol8, Leo1, 1810024B03Rik, Cdc25b, H2bc4, Kcnk9, AW549877, Psmc3ip, Fbxo48, 5730405O15Rik, Zfp696, Cep164, Zdhhc8, B230217O12Rik, Gdpd1,
Tspyl2, 1700028E10Rik, Ing2, Rabggta, A630066F11Rik, Tpst2, Plekhf1, Slc8b1, Heatr5b, Zcchc4, Emc7, AI597468, Ankrd6, Appl1, Zfp358, Malt1, Map2, Ncdn, 4930483J18Rik, Glud1, Tmem218, Cln6, Fam222a, Mir5133, Rgs14,
Zfp956, Cep120, Xkr4, Fbf1, Khsrp, Ppara, Maged1, Mpp4, Psmd13, Mapkbp1, Rrad, Nmt1, Wdr89, Ddx56, Dnaaf9, Trappc11, Zfp709, Tcf3, Gm5113, Gfm2, Gpx7, Or11m3, Tesk2, Mxd3, Fn3k,
Relt, Gen1, Gmds, Mpz, H2ac22, Mtif2, Tmt1a, Vma21, Chac2, Arhgap10, Zfp689, Fhip2a, Rapgefl1, Bloc1s3, Zfp248, Tex101, Emsy, Nxf1, Rev3l, Slc25a30, Fbxl8, Nsmce1, Coa6, Isoc2b, Rbbp4,
Sirt3, Kremen1, Tmem44, Timmdc1, Scrn3, Atg16l2, Twsg1, Dennd11, Samm50, Tasp1, Ndufs5, Gstcd, Cyp2d34, Ltf, Map3k7, Gm10785, Orc3, Ptch1, Plcb3, Tmed5, Arid4b, Zcwpw1, Pde7a, Polh, Oga,
Bod1, Rasip1, Polr3d, Sp2, Tbc1d7, Slc7a11, Pard6b, Vps37c, Exosc1, Ciz1, Orai2, Lxn, Rtn4ip1, Pbx4, Ssbp1, Tomt, Agrn, Klk1b9, Focad, Gpsm3, Ccdc28b, Pan2, Bhlha15, Rilpl2, Cpm,
Crip1, Uqcr11, Psmc6, Ankrd13c, Krit1, Zfp418, Mocos, Nat8f4, Cinp, Rnf185, Cops2, BC055324, Prpsap2, Apol11a, Pgrmc2, Ndufb3, Hs2st1, 5031439G07Rik, Pomgnt1, Tmcc1, Ift57, Pik3cb, Ccdc28a, Pex13, Dpcd,
Ss18l1, Hibch, Socs5, Eea1, Kdsr, 1700105P06Rik, Kcnq5, Caly, Ccdc138, Trim34a, Ctsl, Cnot8, 2810454H06Rik, Ubr7, Ap5m1, Etv6, Airim, Vps29, Nthl1, Cpsf3, Cog8, Bpnt1, Mir1982, Zfp64, Adora2b,
Ercc6l, Gcc2, Tmem150a, Decr2, Tspo, Mtmr12, Chn1, Rpp38, Aloxe3, Arsk, Rpain, Ikbkg, Hnrnph2, Cd79a, Tent5a, Spag6, Pnpla8, Ubap2l, Rfc4, Pomk, 2300009A05Rik, Skap2, Mir25, Bccip, Zfp808,
Rnf152, Xpo7, Exo5, Ift172, Blvra, Ryr1, Gm2011, Zbtb6, Rab13, Myef2l, Lrrc28, Daxx, Tmem63a, Slc1a4, Ntan1, Arfip2, Coro1a, Npr2, Fbxo11, Ttc38, Ddhd2, Parp6, Siral2, Hspa4l, Rwdd2b,
Tmem63b, Tnfaip3, Insm2, Aasdhppt, 4930563E22Rik, Tpk1, Ccnf, Cox11, Apoo-ps, Nfatc2ip, Arfgap3, Mis12, Dcaf13, Glg1, Dad1, Klhdc10, Gpam, Trp53inp2, Aldh2, Cfap298, Gm16023, Fam3a, Dnajc14, Gm1943, Crebbp,
Sgf29, Htatsf1, Gch1, Rnf128, Commd5, 2310061I04Rik, Med29, Tmem63c, Rock1, Pgpep1, Skic3, Apbb3, Pnma1, Chac1, Vars1, Pxdn, Mrpl48, Ipp, Inip, Lman1l, Nab2, Aifm1, Sort1, Slc30a7, Tyk2,
Bin2, Ctr9, Zfp277, E530011L22Rik, Rad52, Kdm4a, Pigb, Slc4a1ap, Ino80b, Ndufs3, Pnmt, Amer3, Dubr, Rc3h2, Mettl13, Bag4, Rbm18, 1700008J07Rik, Camk2a, Erc1, AI316807, Cetn4, Ormdl2, 4833439L19Rik, Gabra5,
Cryga, Lhpp, Zfp442, Rgs18, Ccnh, Fbxw11, Pard6a, Plekhh3, Atn1, Calu, Serpinb6a, Iqcb1, Dlk1, Slc25a34, Pdp1, Igsf8, Cmtr2, Cnot6l, Supv3l1, Mpp2, Lrtm2, Ric8b, Arhgap33, Dhx37, Snrpc,
Fam178b, Ythdc2, Kcnk16, Dmac2l, Mrps11, Entpd6, Agap3, Kcnab2, Ginm1, Cenatac, 9330159M07Rik, Rgs19, BC023829, Ilf2, BB557941, Zfp760, Cabp2, Nek5, Capstert, Aars2, Ccz1, Ino80dos, Eri3, Tmco1, Hsp90b1,
Mmgt1, Mettl4, Pigu, Mpst, Abhd4, Pigbos1, Sar1a, H2-DMb1, Nphs1os, Hsd17b12, Tmem40, Clptm1l, Ccdc191, Cops8, Mrpl50, Slc31a2, Peg13, Recql5, 1700028B04Rik, Elp5, Lypd4, Ndufs7, Slc2a8, Tiprl, Stat1,
Rab3ip, Pop4, Cd6, Rps6kc1, Smc6, Dcun1d3, Hddc2, Troap, Rybp, Yes1, Prepl, Ciapin1, Pbdc1, Abhd18, Ikzf4, Rsph3b, Exd2, Ctf1, Fev, Tent4a, Arrdc5, Bola2, 4930581F22Rik, Ppm1m, Bcl7c,
Atp13a1, Nup58, Ercc6l2, BC003965, Ndufv1, Arxes1, Anapc13, Asah1, Gm2381, AI118078, Ttc17, Phkg2, AI846148, B430319G15Rik, Ttc19, Prkra, Cyp2b10, Snord38a, Plcg1, Atg10, Sv2b, Mrps23, Usf1, Ift52, Sfxn4,
Smad4, Erap1, 4930579K19Rik, Tradd, Uros, Zhx1, Sptssa, Smkr1-ps, Xpa, Prep, Atpaf2, Rnf113a1, Zc4h2, Sanbr, Ube2d-ps, Mtmr10, 4632427E13Rik, Tagln, Crisp2, Rer1, Man1b1, Pdxdc1, Spsb3, Pcsk7, Gpatch3,
Fbxo25, Cfap300, Arfrp1, Abca7, Klc3, Dnlz, Akr1b1, Zfp568, Nenf, Exosc4, Coa4, Mtus1, Cebpzos, Adam17, Zfp541, Zfp184, Tmem270, Camk4, Zpld2, Tmem237, Cfap410, Hormad2, Xylt2, Rnf7, Tgm2,
Exoc7, Cep20, Senp8, Zdhhc3, Tnfrsf1a, Fam222b, Mrpl32, Tjap1, Cetn3, Zmym5, Secisbp2l, Pus7l, Nt5c2, Zfp438, Mir3960, Antkmt, Akr1e1, Tbl2, Fbxo43, Septin11, Thumpd1, Tfip11, Ttc8, Scn10a, Spdya,
Il27, Aimp2, Selenok, Lims1, Amz1, Smpd4, E2f7, Kif26a, Tsc1, Ifih1, Rad54b, Trpv2, Anapc5, Paip2b, Rrm2b, Prelp, Zmym1, Sf3b2, Dmac1, Myh7, Bet1, Sap30bp, Zfand3, Tcn2, Jmjd7,
Zfp202, Arap3, Calhm6, Wdfy2, Zeb1os1, Uxt, Wif1, Fpgt, Pomt1, Zfp523, Gmcl1, Stau2, Cldn20, Ngdn, Spin1, Fah, Serf1, Abcf3, Btbd8, Zfp946, Osgepl1, Efnb2, Exoc3l4, Mvk, Ptcd3,
Crb3, Gorab, Bbs10, Zzef1, Harbi1, Pelo, Dnajb3, Dhps, Cebpd, Zfp759, Rnf44, Scaf8, Pfdn2, Gad2, Golt1b, Prkci, Gzf1, Zfp54, Nadsyn1, Aptx, Wdr46, Saxo6, Alg10, Tmem53, Noa1,
H2-T3, Ccnd3, Apoc4, Kctd16, Ift88, Chst10, 6030458C11Rik, Elp4, Dhrs7, Fbxo45, Mgarp, Hectd1, Lypla2, Ogfrl1, Mocs2, Ccdc43, Vstm5, Tgfa, Psmd10, Mrps5, Zbtb44, Id2, Pkd1l3, C2cd5, Ipo11,
Cap1, Prkag3, Smg5, Zfp11, Hsbp1, Phtf1os, Dmxl1, Gtf2ird2, Kpnb1, Ulk4, Rb1cc1, Eola1, 4930429B21Rik, Adi1, Dbil5, Col4a4, Flad1, Opa3, Tmem184b, 2700099C18Rik, Czib, Creld2, Ndufb6, Polr3g, Brpf1,
Castor1, Tceal1, Hadh, Klhl36, Parvb, Khk, Cramp1, Ypel1, Elk1, Wasf1, Caml, Clock, Nrxn2, Pikfyve, Phb2, Nlrc3, St6galnac4, Spef1, Rspry1, Dzip3, Sat2, Fchsd1, H4c11, Ctso, Lmln,
Psme1, Socs1, Patl1, Oat, Plk4, Trpm7, Anapc4, Ttc7, Hacl1, Map1s, Pdcd10, Gpat2, Atp5mc3, Myl6, Cep350, Wdr45, Matcap2, Acp1, Szt2, Kdm2b, Kif20b, Trp53bp2, Cebpg, Apex2, Haus5,
Pak6, Cherp, Fto, Gm16796, Cdc14a, Lct, Septin10, Retreg3, Nup85, Slc67a2, Zfp369, Gxylt2, Aldh3a2, Lat, Pitx3, Slc18a1, Pon1, Tnpo2, Rgl2, Pdcl3, Camsap1, Dennd1b, Ift70b, Gm13287, 9430015G10Rik,
Tedc1, Acp2, Slc7a6, 9430091E24Rik, Gca, Bap1, Etfb, Ifnl2, Pcbd2, Zbtb17, Mroh8, Brme1, Btbd10, Medag, Crocc, Zfp558, Iqck, Parp4, Snf8, Rad51, Tmem176b, Platr4, BC052040, Sgk3, Tgtp2,
Fam174c, Otud7b, Ndufv2, 1700113A16Rik, Mpzl3, Slc38a9, Nt5dc3, Spats2l, Pphln1, Rita1, Ift74, Rapgef3, Edrf1, Smad6, Slc29a2, Plin3, Trir, Ssh2, Epc1, Elac2, Atp2a3, Nhej1, 5830454E08Rik, Prr12, Mocs3,
Sowahc, Mis18a, Hdac6, Ap3m1, Skp2, Fam3c, Slc60a1, Pde6d, Poli, Etfdh, Tada2a, Gfpt1, P2rx7, Zfp433, Krtap10-4, Mir423, Rplp1, Stn1, Lzts3, Stard3nl, Arg2, Armc1, Gfod2, Pspn, H2bc6,
Magt1, Cib2, Apobec1, Snrnp40, Cdca7l, Pip4k2b, Slc4a11, Rbakdn, Zfp788, Ints6, Limk1, Slc25a16, Smg6, Osm, Tmem208, Plxna3, Sir2l1, Cpap, Aph1b, Rhpn2, Itgb1bp1, Zfyve16, Sgo1, Foxp4, Marcks,
Chchd2l2, Phospho2, Gnl3l, Triap1, Dipk2a, Tex2, Foxa1, Vkorc1l1, Gpatch11, Kdm8, BC018507, Aasdh, Tpgs2, Sc5d, Pbx3, Or10ak9, Klk11, Cmc1, Nagk, Tas1r1, Ankle2, Tmem91, Naip2, Relch, Zfp966,
4930433N12Rik, Bub1, Zfp934, Zfp947, Zhx3, Oxsr1, Efemp2, Snord65, 1110065P20Rik, Zfp14, Ndufb5, Zfp664, Supt16, Mre11a, Zfat, AI597479, Cbr3, Tm9sf1, Or2y8, Dgat1, Mtg2, Ehd2, Cnot4, Frmd8, Vps53,
BC107364, Zfp786, Mad1l1, Aimp1, Spink10, Ugp2, Wdr75, Sos2, Bola1, Cenpq, Foxp2, Ppil4, Ercc1, Immt, Il6st, Atg14, Prpf38a, Zbtb2, Psmg1, Grap, Cog7, Acd, Dpy19l3, Prob1, Rabl3,
St3gal3, Bkgd, Cep192, Snapc2, Wdr83, Pheta1, Pkd1, Scube2, Dock4, Urgcp, Ltbp4, Fam227a, Pa2g4, Tnip2, Abhd14b, B020018J22Rik, Psmb3, Il21r, Alg12, Hsdl2, Cdk16, Adamtsl3, Hs3st6, Pi4k2a, Scnn1b,
Diablo, Csnk2b, Dpy19l4, Rnf114, Hsf1, Tia1, Ccar1, Klf10, Nedd1, Bicdl1, Lrba, Tbc1d19, Tmem167, Rps19bp1, Zpbp, Homez, Zfp97, Accs, Zkscan6, Swsap1, Psma1, Etf1, Tmem126a, Fundc2, Trmt1l,
Zfp560, Pot1b, Sptan1, Memo1, Spns3, Ofd1, Pomt2, Tmem126b, Usp40, Ss18l2, Lsm6, Pik3r2, Kcnmb3, Lsm14b, Birc7, Rps28, Zfp345, Xpnpep3, Scand1, Rnf115, Paxip1, Rbm6, Ankrd42, Pisd, Elob,
Clpx, Ncapd3, Brd9, Uvssa, Madd, Nnt, Uqcr10, Bud23, Zfp174, Neat1, Kazald1, Acaa2, Tsen2, Yrdc, Mta1, Efcab15, Hycc2, Esf1, Mrps35, N28178, Prorp, Hsd17b7, Usp19, Jmjd1c, Snord68,
Plk3, Scfd1, Lnpk, Plekho1, Cct3, Grn, Dpf3, Paqr7, Hrct1, Cenpi, Bbs4, Atat1, Gemin6, Mmab, Gosr2, Mrtfa, Polr2k, Gna12, Xpo4, Iqce, Myom3, Sclt1, Brd4, Slc29a3, Commd10,
Wipf2, Ufsp2, Mrpl14, Zfp800, Tmed7, Wdsub1, Abcg2, Fnip2, Zfp687, Rab27a, Thoc6, Wipi1, Cep70, Slc38a6, Rad54l, Copg2, Anxa5, Ppil6, Zfp389, Srbd1, Nfat5, Snn, Zfp189, Dync2i1, Exosc7,
Rnf135, Fbxo30, Ahi1, Zfp1004, Irak4, Slc25a42, Capn9, Slc9a2, Fancb, Mgat2, Slc35b2, Scaper, Kif1c, Top1mt, Nt5m, Agbl1, Prxl2c, Cpt1c, Rad9a, Aftph, Abcf2, Tmprss12, Ankib1, Tdrd3, Tubd1,
Pygo2, Plekha6, L2hgdh, Gfra4, Bclaf1, Krt23, Tmx3, Vps13b, Ndufa2, Wdr41, Ubl7, Dner, Ik, Lrriq3, Mcfd2, Snx13, Tbce, Myl12a, Phax, Chlsn, Usp27x, Dennd1c, Sun3, Kdm4d, Anks3,
1110002L01Rik, Prmt2, Stx8, Gm10033, Zbtb46, Coq3, Snap29, Zfp385c, Kdm1b, Vcf2, Pkp1, Tbc1d22bos, 4930522O17Rik, Pira4, Carm1, Qrsl1, Alg9, Mnd1, Exoc2, Zfp408, Zdhhc18, Aatf, AU040320, Stxbp5, Ube4a,
Natd1, Celf3, Papss2, Txlng, Dnm1, Krtcap3, Tefm, Unc45b, Nit1, Slc39a11, Lenep, Gprasp3, Faf2, Or6b3, Eef1akmt2, Sh3tc1, Kif4, C1qc, Polr1a, Arfgap1, Arln, Pgap2, Phf21a, Rad23b, Tcam1,
Rexo5, Tbk1, Abhd14a, Ddx6, Gramd1b, Pgap6, Ifnar1, Avp, Eif2s1, Ttc13, Sesn1, Ado, Apex1, Zfp62, Tnpo3, Immp1l, Khdrbs2, Pals1, Gipc2, Hlx, Ddx59, Nckap1, Blzf1, Helq, Sil1,
Cep72, Cfap418, Parp2, A230056J06Rik, Lrp6, Gsto2, Ihh, Ercc6, Mypop, Qrfprl, Mfsd8, Xrcc4, Zfp46, Trib1, Slc25a10, Sh3glb1, Gpd1l, Lilra6, Rassf1, Tnfrsf17, Xrcc5, Ecsit, Rad51c, Nipbl, Cwf19l2,
Gzmm, 9930012K11Rik, Hddc3, Depdc7, Scgb2b24, Msrb1, Nckap5l, Wdr3, Uqcc2, Dnaaf8, Brix1, Abhd17b, Rabif, 1700030J22Rik, Gm16845, Mad2l2, Eif2s3x, Thoc7, Acyp2, Nek4, Stx17, Tspan31, Virma, Lypd11, Mir208a,
C920021L13Rik, Lrig1, Tulp4, Clec18a, Mtss2, Lrrc39, Aqp8, Fdxacb1, Nod1, Tatdn1, Cdk19, Poldip2, Mob3c, Cox10, Actr10, Zfp78, Alyref, S1pr1, Pip4p1, Rbbp9, Timm10b, Thnsl1, Jun, Slc27a5, Gchfr,
AW554918, D5Ertd605e, Ino80d, Cwc15, Supt3, Prkce, Txnl4b, A930018P22Rik, Erlin1, Dctn3, Mef2a, Atg16l1, Il1rap, Rassf2, Ighmbp2, Fam120a, Hoxd3os1, Lyar, Surf1, Krtap10-33, Txnrd3, Agbl5, Ccdc66, 1810055G02Rik, Dcaf17,
Rpp25, Ddx5, Kcnk12, Thsd7b, Ckm, Babam2, Fen1, Cfap68, Tm2d3, Igbp1, Pcx, Atp13a3, Ffar1, Mir330, Slc7a6os, Srpra, Mthfsl, Safb2, 6430571L13Rik, Tatdn2, Noazfp, Rps13, Carmil3, Ddx50, Nelfa,
Alkbh7, Cnbd2, Lsg1, Rsl1d1, Rft1, Mthfd1, Zbtb9, Zfp30, Cdh24, Snora44, GM14548, Omp, Eldr, Snx4, Wipi2, BC048403, Ubap1, Ubxn8, Cfap91, Spag1, Sgpp2, Abcd1, Rbm42, Tcp11l2, Ifngr1,
Rcan3, Ppwd1, Cd72, Sarnp, Gpr39, Cyba, Armc10, Ap4b1, Pex7, 1700110I01Rik, Marchf7, Cdc37l1, Tnk2, Acin1, Rwdd2a, Ppp1r13b, Atf2, 1700030M09Rik, Lypla1, Rnf13, Slc35a2, Me3, Fzd8, Klhdc8b, Prodh,
Ctnnbip1, Osgep, Cby1, 4932412D23Rik, Ak7, Anxa4, Tprkb, Gpr180, Vps26b, Dnaaf10, Rhof, Them4, Zfp318, Atm, Dock10, Mast2, Lurap1, Zdhhc5, Mettl8, Mir337, Zfp961, Myo19, Napepld, Ptgr1, AI467606,
Ctdp1, Mcoln1, Mrpl1, Cdip1, Mmgt2, Polr2f, Eif3j1, Fam120b, Rwdd3, Zbtb49, Cxcl10, Zfp729a, Scap, Tmem192, Hint3, Phka1, Yipf1, C030016D13Rik, Socs3, Fancg, Pus3, Thrsp, Ppt1, Zcchc17, Prrt3,
Actb, Carhsp1, Spire2, P2ry2, Hadhb, Spdl1, Prr3, Wdr31, Larp7, Lrrcc1, Nat10, Pus1, Gngt2, Zfp444, Bbs7, Morn4, 2610020C07Rik, Zswim4, Spryd7, Fa2h, H3c11, Klk1b24, Armh3, Tmem167b, Actr2,
Slc25a4, Ankrd26, Mrpl10, Nipal1, Tmem176a, Pik3cg, Mpv17, Niban1, Vti1a, Gtf3c2, Elovl5, Sec24b, Klhl2, Dock6, Gm3604, Gigyf1, Ogfr, Rnf31, Bsnd, 2810002D19Rik, Isoc1, Csdc2, Mc5r, Ap1s2, Ptrh2,
Dennd6b, Hyls1, Pdss2, Arl5b, 2310068J16Rik, Nicn1, Mcat, Letm1, Cryzl1, Dguok, Ndufs6, Ctdspl2, Pira1, Chchd4, Usp20, Gnpnat1, Tcp11, Aplp1, Egr2, Rabepk, Gm10825, Hspa9, Cct6a, Atrnl1, Cenpk,
Noto, Cxcl3, Paxbp1, Ipo8, Lmo4, Dpm1, Rsu1, Cyp46a1, Nsl1, Slc35b1, Slc16a1, Zkscan5, Slc29a1, Cnpy4, Nucb2, Zfp944, Dglucy, Nf1, Ica1l, Thra, Ddost, Ascc3, Slc20a2, Cggbp1, Psmd8,
Ogdhl, Rspo4, Fancd2, Dnajc18, P2rx4, Gabpa, Med14, Mtor, Zswim7, Asphd1, Kyat1, Rp2, Tmem242, Hax1, Vps25, Timcc, Extl2, Hspa12b, Mri1, Siah1b, Rnd2, Mok, Ago3, Upk3bl, Actg1,
Ehbp1, Vim, Jkamp, HIST1H2AP, Lysmd3, 2810408M09RIK, Aebp2, Idh1, Spag9, Mcph1, Naaa, Casp9, Btd, Prkar1b, Ccdc171, Zfp61, Tdp2, Mtcl3, Zap70, Kpna3, Ifit2, Elmo2, Frmd5, Pum3, Ccdc9b,
Dido1, Serpinb9, Tmem109, Ndufa3, Zfp429, Eepd1, 3110021A11Rik, Fitm1, 4833418N02Rik, Eno4, 1700072O05Rik, Las1l, Sh2b3, Plek2, Mzf1, Qser1, Zfp942, Suox, 1700001G17Rik, Rnf8, Soat2, Snrpd2, Spice1, Zfp395, Klc1,
Nbdy, Slc41a3, Fig4, Usp32, Smim8, Mettl26, Rce1, Nsa2, Terf2ip, Rbm12b2, Rnf215, Crebrf, Ergic1, Rars2, Nrip3, Zfp583, Gm266, Polr1has, Mir762, Nsd1, Chrna7, Brwd1, Fbxl9, Tnfaip8l1, BC061194,
Zfp658, 2010320M18Rik, Gcat, Mrgpra6, Sdha, Fam177a2, Arfip1, Ccs, Lrrc42, Zfp959, Zfp229, Snx33, Mir1904, Rpusd1, Mt2, Wdr45b, Ugdh, Mfsd1, Zhx2, 2810001G20Rik, Napa, Mtmr9, Uba6, Mt3, Rufy1,
Acy1, St3gal4, Coa7, Ncoa7, Zdhhc6, Nrdc, Tfb2m, Glmn, Cystm1, Desi1, Kars1, Zfp866, Dtwd2, BC031181, Yaf2, Cacybp, Ube2n, Cdk20, Zfp595, Borcs8, Fgf10, Stac, Mcm4, Tgfb3, 1700017G19Rik,
Kbtbd4, B3gat3, Slc25a19, Nmt2, Zfp260, Pex1, Nelfe, Adam9, D2hgdh, Kbtbd3, Dnaja2, Gm16062, Zfp407, Phf1, Atp13a2, Endov, Cdc50a, Krt13, Tll2, Ropn1l, Fau, Tmem107, Ift22, Adat1, 4933427E11Rik, Sdhc,
Dynlt2b, Rassf3, Fam98c, Vezf1, Txn1, Cep68, Nemp1, Irf9, P4hb, Ndufaf8, Sp3os, Abcd4, Rnaset2a, Mef2b, 1700001K19Rik, Jak3, Cdpf1, Dctn5, Marveld2, Tomm6, Strn, Cers3, Metap1, Mir3091, Fdxr,
Capn7, Paqr4, Riok3, Mpzl1, Adh5, Ppp4r3b, Ciao2b, Gm10638, D430019H16Rik, Gtf2f1, Mrpl46, Ttc28, Rbfox3, Setdb2, 1700051A21Rik, Snrnp200, Mir697, Mir1932, MIR5109, Pten, Tep1, Rasgrf1, Cdc42, Erg28, Upf3a, Smim13,
Irak1bp1, Atp5f1c, Rab3d, Tulp3, Tgfbi, Ccnj, Nup98, Dbt, Pold3, Hint2, Pld3, Msl1, Donson, Garin1b, Nop16, Hemk1, Stx1a, Npr1, Tmem119, Pcca, Emc3, Tmem135, Slc5a3, Cox18, Rnf139,
Zfp975, Gng3, Thyn1, Dhx34, Rab4b, Psmb9, Baiap2, Tnni3, Dctn1, 9430038I01Rik, Eif1a, Gpatch4, Fgd6, Gm13289, Golph3l, Lztr1, Engase, Coq7, Tyro3, Dgkh, Dhrs13, Psg25, Med16, Cplane1, Mettl1,
Chka, Elp1, Hdac3, Mgrn1, Dhx30, Depdc1b, Ncf2, Slain2, Gid4, Ppcdc, Acsl1, Oaz2, Mirlet7i, Sema3g, Tcf19, Mplkip, Mir671, Lgals1, Klk15, Ap3s2, Naa35, Metap1d, Rab33b, Akap19, Il19,
Fbxo46, B930059L03Rik, 1700123M08Rik, AK010878, Spata18, Meak7, Rnf40, Asb3, Sync, Gmnn, Per3, Atp11c, Sfxn3, Polr1h, Ddb2, Dxo, Pcgf2, Atp5mg, Adck1, Slc25a1, 2610507I01Rik, Ppt2, Rrp9, Slc35d1, Lzic,
Pira7, Snord110, Vwa1, Sfxn2, Chrm1, Nop14, Zfp661, Elac1, Irs3, 2810025M15Rik, Mllt1, Mon1b, Rps4x, Cacng8, Zfp951, Ddx51, Ssr4, Echs1, Tmem120a, Nfx1, Mrps16, Ccpg1, Slc25a17, Micu3, Vill,
Zfc3h1, Grhl1, Rdh7, Psme2, Sh3bp5, Atrip, Mrps17, Hps1, Utp20, Ftl1, Tspan14, Tmem106c, Orai1, Eno2, Kat5, Celf5, Lyrm7, Ipo13, Gemin4, Nacc2, Tyw3, Utp14a, Fndc3a, Pnn, Adprm,
Trim3, Golga1, Fer1l4, Slco2b1, Zcchc9, Ptpn21, 2810408I11Rik, Pex11a, Man1c1, Rad1, H2-Q2, Polr3gl, Cyb561a3, Erp44, Rwdd4a, Hmga1b, Gm6981, Rbpms2, Umad1, Cnot2, Fkbp7, Gm20744, 1700065D16Rik, Phka2, Ccr9,
Stt3a, Zfp777, Depdc5, Usp30, Hook3, Zfp105, Cenpn, Ccser2, Syf2, Slc6a20a, Eri2, Gm16386, Cnga3, G6pdx, Amacr, Recql, Mmaa, Rttn, Dnajc10, Sqor, BC029214, Farp2, Srrm1, Gsn, Upf2,
Wwp2, Ten1, Ntmt1

Gene list: H3K4me3 G1E-ER4 mm9
